malate-aspartate shuttle (GO:0043490)
Homo sapiens, miEAA, GO Annotations indirect mature

microRNAs (103):
hsa-miR-3613-3p, hsa-miR-6779-3p, hsa-miR-7843-5p, hsa-miR-4524a-5p, hsa-miR-567, hsa-miR-4453, hsa-miR-4489, hsa-miR-493-5p, hsa-miR-10a-5p, hsa-miR-367-5p, hsa-miR-4777-3p, hsa-miR-320d, hsa-miR-4514, hsa-miR-15a-5p, hsa-let-7f-5p, hsa-miR-206, hsa-miR-6721-5p, hsa-miR-6837-5p, hsa-miR-320c, hsa-miR-186-5p, hsa-miR-4726-3p, hsa-miR-3928-3p, hsa-miR-6838-5p, hsa-miR-100-3p, hsa-miR-4660,
hsa-miR-1915-3p, hsa-miR-4685-5p, hsa-miR-6085, hsa-miR-96-3p, hsa-let-7b-5p, hsa-miR-6735-5p, hsa-miR-320a-3p, hsa-miR-3177-5p, hsa-miR-1-3p, hsa-miR-4429, hsa-miR-98-5p, hsa-miR-4538, hsa-miR-497-5p, hsa-miR-766-3p, hsa-miR-129-2-3p, hsa-miR-510-3p, hsa-miR-1207-5p, hsa-miR-16-5p, hsa-miR-122b-5p, hsa-miR-190a-3p, hsa-miR-4436b-3p, hsa-miR-6813-5p, hsa-miR-1267, hsa-miR-297, hsa-miR-545-3p,
hsa-miR-4789-3p, hsa-miR-5006-5p, hsa-miR-148b-3p, hsa-miR-665, hsa-miR-486-3p, hsa-miR-4689, hsa-miR-6858-5p, hsa-miR-4524b-5p, hsa-miR-4432, hsa-miR-605-5p, hsa-miR-320b, hsa-miR-9-3p, hsa-miR-6879-5p, hsa-miR-646, hsa-miR-3915, hsa-miR-195-5p, hsa-miR-4763-3p, hsa-miR-142-3p, hsa-miR-19a-3p, hsa-miR-3924, hsa-miR-8087, hsa-miR-6722-3p, hsa-miR-1277-5p, hsa-miR-124-5p, hsa-miR-4632-5p,
hsa-miR-6764-5p, hsa-miR-4650-5p, hsa-miR-503-5p, hsa-miR-335-5p, hsa-miR-6840-3p, hsa-miR-5011-5p, hsa-miR-6736-3p, hsa-miR-4260, hsa-miR-19b-3p, hsa-miR-6867-5p, hsa-miR-424-5p, hsa-miR-30c-5p, hsa-miR-1227-5p, hsa-miR-5580-3p, hsa-miR-15b-5p, hsa-miR-494-3p, hsa-miR-4255, hsa-miR-505-3p, hsa-miR-203b-3p, hsa-miR-4687-5p, hsa-miR-1224-5p, hsa-miR-129-1-3p, hsa-miR-548p, hsa-miR-511-3p, hsa-miR-1972,
hsa-miR-613, hsa-miR-499a-5p, hsa-miR-1909-3p
